microRNA set: CAAX-protein geranylgeranyltransferase complex (GO:0005953)
Species: Mus musculus
Database: miEAA, GO Annotations indirect mature

microRNAs (4):
mmu-miR-7b-5p, mmu-miR-690, mmu-miR-335-3p, mmu-miR-30e-5p
